GO term: rRNA (adenine-N1-)-methyltransferase activity
Species: Candidozyma auris
Database: Gene Ontology annotations
Description: Catalysis of the reaction: S-adenosyl-L-methionine + adenine(645) in 25S rRNA = S-adenosyl-L-homocysteine + N(1)-methyladenine(645) in 25S rRNA.
Identifier: GO:0106142
Parent terms: is a rRNA (adenine) methyltransferase activity
Aspect: molecular function
Evidence codes: IEA electronic annotation

Genes annotated directly (1):
- B9J08_005069: enables, IEA
